GO term: structural constituent of ribosome
Species: Arabidopsis thaliana
Database: Gene Ontology annotations
Description: The action of a molecule that contributes to the structural integrity of the ribosome.
Identifier: GO:0003735
Parent terms: is a structural molecule activity
Aspect: molecular function
Evidence codes: IBA biological aspect of ancestor; IDA direct assay; IEA electronic annotation; IMP mutant phenotype; ISS sequence or structural similarity; NAS non-traceable author statement; TAS traceable author statement

Genes annotated directly (237):
- RPL9: enables, IEA; IBA; ISS PMID:1581570
- AT5G15200: enables, IDA PMID:15734919; IDA PMID:17934214; IEA; IBA
- AT2G40010: enables, IDA PMID:17934214; IBA; IEA
- RPL4: enables, IEA; IBA; ISS PMID:9461586
- AT2G07734: enables, NAS PMID:8737990; IBA
- AT3G56340: enables, IDA PMID:17934214; IEA; IBA
- AT2G19740: enables, IDA PMID:15734919; IDA PMID:17934214; IEA; IBA
- RPL15 (ribosomal protein L15): enables, IEA; IBA; ISS PMID:1581570
- BBC1: enables, IDA PMID:15734919; IDA PMID:17934214; IEA; IBA; 1 more
- AT5G03850: enables, IDA PMID:17934214; IEA; IBA
- AT1G58983: enables, IDA PMID:17934214; IEA; IBA
- AT2G37600: enables, IDA PMID:17934214; IEA; IBA
- RPL16B: enables, IDA PMID:17934214; IEA; IBA
- AT1G33850: enables, IDA PMID:17934214; IEA
- AT2G36170: enables, IDA PMID:17934214; IEA; IBA
- AT1G67430: enables, IDA PMID:15734919; IDA PMID:17934214; IEA; IBA
- AT3G24830: enables, IDA PMID:15734919; IDA PMID:17934214; IEA; IBA
- AT1G74270: enables, IDA PMID:17934214; IEA; IBA
- RPS15A: enables, IDA PMID:15734919; IDA PMID:17934214; IEA; IBA
- RPS10 (ribosomal protein S10): enables, IEA; IBA; ISS PMID:7589523
- AT3G44010: enables, IDA PMID:17934214; IEA; IBA
- RS27A: enables, IDA PMID:15734919; IDA PMID:17934214; IEA; IBA
- AT2G44860 (Ribosomal protein L24e family protein): enables, IDA PMID:17934214; IEA
- AT5G45775: enables, IDA PMID:17934214; IEA; IBA
- AT5G47930: enables, IDA PMID:17934214; IEA; IBA
- TUF: enables, IDA PMID:15734919
- AT2G01250: enables, IDA PMID:15734919; IDA PMID:17934214; IBA
- AT2G31610: enables, IDA PMID:17934214; IEA; IBA
- AT5G67510: enables, IDA PMID:15734919; IDA PMID:17934214; IEA; IBA
- AT3G11250: enables, IDA PMID:15734919; IDA PMID:17934214; IBA; IEA
- RPL23AA: enables, IDA PMID:17934214; IEA; IBA
- AT1G29965: enables, IDA PMID:17934214; IEA; IBA
- RPL24A: enables, IDA PMID:17934214; IEA; IBA
- AT3G53430: enables, IDA PMID:17934214; IEA; IBA
- AT2G04390: enables, IDA PMID:17934214; IEA; IBA
- AT3G04230: enables, IDA PMID:15734919; IDA PMID:17934214; IEA; IBA
- AT2G39390: enables, IDA PMID:17934214; IEA; IBA
- AT5G57290: enables, IDA PMID:17934214; IEA
- AT1G34030: enables, IDA PMID:17934214; IEA; IBA
- AT5G27700: enables, IDA PMID:17934214; IEA; IBA
- RPL34: enables, IDA PMID:17934214; IEA; IBA
- SAC52: enables, IDA PMID:15734919; IDA PMID:17934214; IEA; IBA
- AT2G45710: enables, IDA PMID:17934214; IEA; IBA
- AT1G33120: enables, IDA PMID:17934214; IEA; IBA
- ATARCA: enables, IDA PMID:15734919
- AT2G21580 (Ribosomal protein S25 family protein): enables, IDA PMID:15734919; IDA PMID:17934214; IBA
- AT3G04920: enables, IDA PMID:15734919; IDA PMID:17934214; IEA; IBA
- AT1G09590: enables, IDA PMID:17934214; IEA; IBA
- AT4G30800: enables, IDA PMID:17934214; IEA; IBA
- AT3G28900: enables, IDA PMID:15734919; IDA PMID:17934214; IEA; IBA
- AT3G60245: enables, IDA PMID:17934214; IEA
- AT5G02960: enables, IDA PMID:15734919; IDA PMID:17934214; IEA; IBA
- AT5G60670: enables, IDA PMID:17934214; IEA; IBA
- AT2G19730: enables, IDA PMID:17934214; IEA
- RP1: enables, IDA PMID:15734919; IDA PMID:17934214; IEA; IBA
- AT1G27400: enables, IDA PMID:17934214; IEA; IBA
- AT2G41840: enables, IDA PMID:15734919; IDA PMID:17934214; IEA; IBA
- AT2G17360: enables, IDA PMID:17934214; IEA; IBA
- AT3G60770 (Ribosomal protein S13/S15): enables, IDA PMID:17934214; IEA; IBA
- EMB3010 (Ribosomal protein S6e): enables, IDA PMID:15734919; IDA PMID:17934214; IEA
- EMB1080: enables, IDA PMID:17934214; IEA; IBA
- AT3G51190: enables, IDA PMID:15734919; IDA PMID:17934214; IEA; IBA
- AT5G59240: enables, IDA PMID:17934214; IEA; IBA
- RPL3B: enables, IDA PMID:17934214; IEA; IBA
- UBQ6: enables, IDA PMID:17934214; IEA; IBA
- AT1G02830: enables, IDA PMID:17934214; IEA; IBA
- PGY1: enables, IDA PMID:15734919; IDA PMID:17934214; IEA
- AT3G09630: enables, IDA PMID:15734919; IDA PMID:17934214; IEA; IBA
- AT3G16780: enables, IDA PMID:17934214; IEA; IBA
- AT1G80750: enables, IDA PMID:17934214; IBA
- AT1G74050: enables, IDA PMID:17934214; IEA; IBA
- AT5G27770 (Ribosomal L22e protein family): enables, IDA PMID:17934214; IEA; IBA
- STV1: enables, IDA PMID:17934214; IEA; IBA
- AT5G27850: enables, IDA PMID:17934214; IEA; IBA
- UBQ1: enables, IEA; IBA; ISS PMID:2165066
- AT5G15520: enables, IDA PMID:17934214; IEA; IBA
- AT5G09500: enables, IDA PMID:17934214; IEA; IBA
- AT1G59359: enables, IDA PMID:17934214; IEA; IBA
- AT2G20450: enables, IDA PMID:17934214; IEA; IBA
- AT3G53870: enables, IDA PMID:15734919; IDA PMID:17934214; IEA; IBA
- AT3G49910: enables, IDA PMID:15734919; IDA PMID:17934214; IEA; IBA
- RPS4: enables, NAS PMID:8737990; IBA
- AT3G04840: enables, IDA PMID:15734919; IDA PMID:17934214; IEA; IBA
- AT1G58684: enables, IDA PMID:17934214; IEA; IBA
- AT2G05220: enables, IDA PMID:17934214; IEA; IBA
- emb2171: enables, IDA PMID:17934214; IEA; IBA
- RPS18C: enables, IDA PMID:17934214; IEA; IBA
- RACK1B_AT: enables, IDA PMID:15734919
- RPS28: enables, IDA PMID:15734919; IDA PMID:17934214; IEA; IBA
- AT2G40510: enables, IDA PMID:17934214; IEA; IBA
- AT3G13580: enables, IDA PMID:15734919; IDA PMID:17934214; IBA
- AT3G23390: enables, IDA PMID:17934214; IEA; IBA
- AT3G59540: enables, IDA PMID:17934214; IEA; IBA
- ATPQ: enables, IDA PMID:15734919
- AT5G24510: enables, IDA PMID:17934214; IEA; IBA
- AT4G27090: enables, IDA PMID:15734919; IDA PMID:17934214; IEA; IBA
- RPL5B: enables, IDA PMID:17934214; IEA; IBA
- AT2G32060: enables, IDA PMID:15734919; IDA PMID:17934214; IEA; IBA
- AT2G27710: enables, IDA PMID:15734919; IDA PMID:17934214; IEA
- emb2394: enables, IMP PMID:28011633; IEA; IBA
- AT2G40590: enables, IDA PMID:17934214; IEA; IBA
- AT4G17390: enables, IDA PMID:17934214; IEA; IBA
- AT2G36160: enables, IDA PMID:15734919; IDA PMID:17934214; IEA; IBA
- AT5G02870: enables, IDA PMID:15734919; IDA PMID:17934214; IEA; IBA
- AT1G48830: enables, IDA PMID:15734919; IDA PMID:17934214; IEA; IBA
- AT3G48960: enables, IDA PMID:17934214; IEA; IBA
- AT1G77940: enables, IDA PMID:17934214; IBA
- RPS13A: enables, IDA PMID:17934214; IEA; IBA; ISS PMID:10849343
- AT4G36130: enables, IDA PMID:15734919; IDA PMID:17934214; IEA; IBA
- AT1G04480: enables, IDA PMID:17934214; IEA; IBA
- EMB2654: enables, IMP PMID:28011633
- AT4G26230: enables, IDA PMID:17934214; IEA; IBA
- PAE2: enables, IDA PMID:15734919; IEA
- AT2G25210: enables, IDA PMID:17934214; IEA; IBA
- UBQ5: enables, IDA PMID:17934214; IEA; IBA
- AT3G62870: enables, IDA PMID:15734919; IDA PMID:17934214
- AT5G43640: enables, IDA PMID:17934214; IEA; IBA
- RPL16A: enables, IDA PMID:17934214; IEA; IBA
- AT4G18100: enables, IDA PMID:15734919; IDA PMID:17934214; IEA
- PGY2: enables, IDA PMID:17934214; IEA; IBA
- AT4G25740: enables, IDA PMID:17934214; IBA; IEA
- AT5G52650: enables, IDA PMID:15734919; IDA PMID:17934214; IBA; IEA
- RPS14: enables, TAS PMID:10503545; IEA
- RPS2: enables, TAS PMID:12369627; IEA; IBA
- AT5G59850: enables, IDA PMID:15734919; IDA PMID:17934214; IEA; IBA
- RLK902: enables, IDA PMID:15734919; IDA PMID:17934214; IEA; IBA
- AT5G46430: enables, IDA PMID:17934214; IEA
- AT1G70600: enables, IDA PMID:15734919; IDA PMID:17934214; IEA; IBA
- AT5G35530: enables, IDA PMID:17934214; IEA; IBA
- AT3G10610: enables, IDA PMID:17934214; IEA; IBA
- RGP1: enables, IDA PMID:15734919
- emb2386: enables, IDA PMID:15734919; IDA PMID:17934214; IEA; IBA
- AT4G16720: enables, IDA PMID:15734919; IDA PMID:17934214; IEA; IBA
- PAA2: enables, IDA PMID:15734919
- rps15ae: enables, IDA PMID:15734919; IDA PMID:17934214; IEA; IBA
- AT4G34555: enables, IDA PMID:17934214; IBA
- RGP2 (reversibly glycosylated polypeptide 2): enables, IDA PMID:15734919
- AT4G00810: enables, IDA PMID:17934214; IEA; IBA
- AT5G56670: enables, IDA PMID:17934214; IEA
- AT3G06700: enables, IDA PMID:17934214; IEA; IBA
- AT3G02560: enables, IDA PMID:17934214; IEA; IBA
- AT3G14600: enables, IDA PMID:15734919; IDA PMID:17934214; IEA; IBA
- rps15ab: enables, IDA PMID:17934214; IEA; IBA
- AT2G33370: enables, IDA PMID:17934214; IEA; IBA
- AT5G56710: enables, IDA PMID:15734919; IDA PMID:17934214; IEA; IBA
- SAG24: enables, IDA PMID:15734919; IDA PMID:17934214; IEA; IBA
- AT4G02230 (Ribosomal protein L19e family protein): enables, IDA PMID:15734919; IDA PMID:17934214; IEA; IBA
- AT3G10950: enables, IDA PMID:17934214; IEA; IBA
- AT2G47610: enables, IDA PMID:15734919; IDA PMID:17934214
- AT3G55750: enables, IDA PMID:17934214; IEA; IBA
- AT4G15000: enables, IDA PMID:15734919; IDA PMID:17934214; IEA; IBA
- AT3G09680: enables, IDA PMID:15734919; IDA PMID:17934214; IEA; IBA
- AT4G10450: enables, IDA PMID:15734919; IDA PMID:17934214; IEA; IBA
- AT3G16080: enables, IDA PMID:17934214; IEA; IBA
- AT4G13170 (Ribosomal protein L13 family protein): enables, IDA PMID:17934214; IEA; IBA
- AT5G28060: enables, IDA PMID:15734919; IDA PMID:17934214; IEA; IBA
- AT1G74060: enables, IDA PMID:17934214; IEA; IBA
- AT2G07725: enables, IEA; IBA; ISS PMID:7916674
- AT3G53890: enables, IDA PMID:15734919; IDA PMID:17934214; IEA; IBA
- EMB2296: enables, IDA PMID:15734919; IDA PMID:17934214; IEA; IBA
- AT5G61170: enables, IDA PMID:15734919; IDA PMID:17934214; IEA; IBA
- RPL18: enables, IDA PMID:17934214; IEA; IBA
- AT3G53740: enables, IDA PMID:17934214; IEA; IBA
- AT5G63070: enables, IDA PMID:17934214; IEA; IBA
- AT2G09990: enables, IDA PMID:15734919; IDA PMID:17934214; IEA; IBA
- AT1G23410: enables, IDA PMID:17934214; IEA; IBA
- AT2G19750: enables, IDA PMID:17934214; IEA
- AT3G58700: enables, IDA PMID:17934214; IEA; IBA
- AT5G16130: enables, IDA PMID:15734919; IDA PMID:17934214; IEA; IBA
- AT5G22440: enables, IDA PMID:15734919; IDA PMID:17934214; IEA
- XW6: enables, IDA PMID:17934214; IEA; IBA
- AT4G39200: enables, IDA PMID:17934214; IBA
- ATL5: enables, IDA PMID:15734919; IDA PMID:17934214; IEA; IBA
- P40: enables, IDA PMID:15734919; IDA PMID:17934214; IEA; IBA
- AT5G47700: enables, IDA PMID:17934214; IEA; IBA
- AT5G02450: enables, IDA PMID:17934214; IEA; IBA
- AT3G10090: enables, IDA PMID:17934214; IEA; IBA
- AT3G28500: enables, IDA PMID:15734919; IDA PMID:17934214; IEA
- AT1G15930: enables, IDA PMID:15734919; IDA PMID:17934214; IEA; IBA
- RPS15: enables, IDA PMID:15734919; IDA PMID:17934214; IEA; IBA
- AT3G55170: enables, IDA PMID:17934214; IEA; IBA
- AT1G12960: enables, IDA PMID:17934214
- AT1G15250: enables, IDA PMID:17934214; IEA; IBA
- RPL23AB: enables, IDA PMID:15734919; IDA PMID:17934214; IEA; IBA
- AT3G47370: enables, IDA PMID:15734919; IDA PMID:17934214; IEA; IBA
- AT3G11510: enables, IDA PMID:15734919; IDA PMID:17934214; IEA; IBA
- AT3G02190: enables, IDA PMID:17934214; IEA; IBA
- PAE1: enables, IDA PMID:15734919; IEA
- AT2G34480: enables, IDA PMID:15734919; IDA PMID:17934214; IEA; IBA
- RPL27AB: enables, IDA PMID:17934214; IEA; IBA
- AT3G02080: enables, IDA PMID:15734919; IDA PMID:17934214; IEA; IBA
- AT1G07070: enables, IDA PMID:17934214; IEA; IBA
- AT1G08360: enables, IDA PMID:15734919; IDA PMID:17934214; IEA
- AT1G57660: enables, IDA PMID:17934214; IEA; IBA
- SSR16: enables, IEA; IBA; ISS PMID:8811862
- AT2G37190: enables, IDA PMID:17934214; IEA; IBA
- AT5G20290 (Ribosomal protein S8e family protein): enables, IDA PMID:15734919; IDA PMID:17934214; IEA; IBA
- AT5G09510: enables, IDA PMID:15734919; IDA PMID:17934214; IEA; IBA
- RPS9: enables, IEA; IBA; ISS PMID:10359080
- AT3G22230: enables, IDA PMID:15734919; IDA PMID:17934214; IEA; IBA
- AT5G62300: enables, IDA PMID:17934214; IEA; IBA
- AT1G09690: enables, IDA PMID:17934214; IEA; IBA
- AT4G14320: enables, IDA PMID:17934214; IEA; IBA
- AT3G43980: enables, IDA PMID:17934214; IEA; IBA
- AT5G58420: enables, IDA PMID:17934214; IEA; IBA
- AT1G57860: enables, IDA PMID:17934214; IEA; IBA
- AT4G34670: enables, IDA PMID:15734919; IDA PMID:17934214; IEA; IBA
- RPS5B: enables, IDA PMID:15734919; IDA PMID:17934214; IEA; IBA
- AT2G32220: enables, IDA PMID:17934214; IEA; IBA
- AT3G09200: enables, IDA PMID:15734919; IDA PMID:17934214; IBA; IEA
- AT5G48760: enables, IDA PMID:17934214; IEA; IBA
- AT3G57490: enables, IDA PMID:17934214; IEA; IBA
- AT3G45030: enables, IDA PMID:17934214; IEA; IBA
- AT5G09490: enables, IDA PMID:17934214; IEA; IBA
- RPS6: enables, IDA PMID:15734919; IDA PMID:17934214; IEA
- AT5G40040: enables, IDA PMID:17934214; IEA
- AT1G36240: enables, IDA PMID:17934214; IBA
- AT4G29410: enables, IDA PMID:17934214; IEA
- GLN1.3: enables, IDA PMID:15734919
- AT3G05560: enables, IDA PMID:15734919; IDA PMID:17934214; IEA; IBA
- AT1G01100: enables, IDA PMID:15734919; IDA PMID:17934214; IEA; IBA
- AT4G29390: enables, IDA PMID:17934214; IEA
- AT4G25890: enables, IDA PMID:15734919; IDA PMID:17934214; IEA
- AT2G43460: enables, IDA PMID:17934214; IEA; IBA
- RPS15AD: enables, IDA PMID:15734919; IDA PMID:17934214; IEA; IBA
- RPS10B: enables, IDA PMID:15734919; IDA PMID:17934214; IBA; IEA
- PFL: enables, IDA PMID:17934214; IEA; IBA
- AT5G23900: enables, IDA PMID:17934214; IEA; IBA
- AT3G09500: enables, IDA PMID:17934214; IEA; IBA
- AT4G31985: enables, IDA PMID:17934214; IEA; IBA
- AT3G44590: enables, IDA PMID:17934214; IEA
- AT1G18540: enables, IDA PMID:17934214; IEA; IBA
- rpl23: enables, IEA; IBA; ISS PMID:1630923
- HSP60: enables, IDA PMID:15734919
- AT4G33865 (Ribosomal protein S14p/S29e family protein): enables, IDA PMID:17934214; IEA; IBA
- AT5G18380 (Ribosomal protein S5 domain 2-like superfamily protein): enables, IDA PMID:17934214; IEA; IBA
- AT1G41880: enables, IDA PMID:17934214; IEA; IBA

Genes annotated directly: enables, IEA (71):
AT5G63300, AT3G11120, rpl33, AT5G39800, PRPS20, AT5G40080, AT3G08520, AT5G23535, AT2G18400, AT5G64670, AT1G16740, AT3G26360, URS00004DCBD3_3702, AT1G52370, PSRP3/1, AT2G34210, AT1G26740, AT1G29070, rpl32, AT1G14205, AT2G16930, AT3G45020, GHS1, emb1129, AT5G27820,
AT1G47278, AT1G64880, AT3G59650, GTA2, AT1G56045, AT1G69485, PSRP3/2, AT2G27720, AT1G24240, AT3G17626, DECOY, AT3G56020, AT3G22450, AT5G09770, AT3G01790, AT3G20230, AT5G58990, PSRP6, AT2G20060, AT4G23620, AT1G08845, AT3G13882, AT4G39880, AT2G40205, AT5G64650,
AT5G66860, AT1G15810, AT5G52370, AT3G18240, rpl36, MRPL11, AT4G16030, AT3G06320, AT2G42710, AT3G18760, AT5G18790, AT1G07210, AT5G45590, AT5G20180, AT1G80620, AT5G53070, AT2G43310, EMB3105, AT5G15220, AT5G55140, AT1G07830

Genes annotated directly: enables, IEA; IBA (84):
AT1G77750, AT3G13120, AT5G07090, HLL, RPL21C, AT2G07715, PRPL28, AT3G06040, AT5G46160, AT4G17560, rpl14, rpl22, RPS11-BETA, rps14, EMB3137, AT3G49080, AT5G47190, AT5G39850, AT4G21460, PRPL35, AT5G51610, AT5G11750, NFD3, rps12, rpl2,
AT4G09012, RPS19, EMB3113, RPL27, rps12-A, AT5G56940, AT5G02610, AT5G65220, EMB3126, AT2G43030, rps11, rps8, AT1G64510, RPSAb, AT3G07110, AT5G04800, rps19, AT3G52580, AT2G07696, emb1473, AT2G03130, RPL10B, AT4G37660, AT5G27330, PRPL11,
AT2G44065, rps15, rps7, rps3, RPL12-B, AT2G47570, NFD1, AT1G52300, AT4G11630, RPL12-C, AT3G18880, rpl16, RPS5A, AT3G54210, AT3G61111, RPS17, RPL24, rps18, AT2G07675, AT1G70190, AT2G39590, AT2G28815, RFC3, AT4G36420, AT4G01310,
AT1G26880, emb2184, RPL12-A, rpl20, rps4, AT3G06680, rps2, rps16, RPL3P

Genes annotated directly: enables, IBA (25):
AT5G09340 AT1G53980 EMB3136 UBQ3 AT1G53930 RUB1 AT2G16360 UBQ11 UBQ7 AT2G44120 UBQ4 PSRP4 AT4G21140 UBQ8 UBQ14 UBQ9 UBQ12 AT3G01740 AT1G53945 AT5G14290 TOP6B UBQ13 RPS1 AT2G21290 AT1G53950
